Gene list: ARAF human kinase ARCHS4 coexpression
Species: Homo sapiens
Database: Enrichr library ARCHS4 Kinases Coexp
Set type: genes whose expression correlates most with the named gene across public RNA-seq samples
Resource: http://amp.pharm.mssm.edu/archs4

Genes (299):
ABCA7, ABCD1, ABTB1, AC093162.5, ACADVL, ADAM8, ADGRE5, AKT1S1, ANAPC2, ANXA11, AP5B1, AP5Z1, APH1A, ARAP1, ARHGAP27, ARHGAP30, ARHGAP4, ARHGAP45, ARHGAP9, ARHGDIA, ARHGEF1, ARHGEF18, ARL6IP4, ARPC1B, ARRB2,
ARRDC2, ATG2A, ATP13A1, ATP2A3, BCL3, C19orf38, CAPN1, CAPZB, CCDC69, CCDC88B, CCM2, CCND3, CDC37, CFL1, CHTF8, CLASRP, CLCN7, CLUH, CNPPD1, COPE, CORO1A, CORO1B, COTL1, CPTP, CRTC2,
CSK, CSNK1G2, CTDNEP1, CTSA, CYBA, CYBC1, CYC1, CYTH1, DBNL, DCAF15, DEF6, DENND1C, DENND4B, DNASE1L1, DNM2, DOK3, DPEP2, DPP7, EEF1D, EFHD2, EGLN2, EHBP1L1, EHD1, EIF3G, ELOVL1,
EMD, EML3, EMP3, ESRRA, FAM53B, FAM78A, FASTK, FBRS, FBXW5, FERMT3, FGD3, FHL3, FHOD1, FLII, FLOT2, FMNL1, FPGS, FURIN, GAA, GAK, GMIP, GNAI2, GNB2, GPSM3, GRINA,
GRK2, GRK6, GRN, GSDMD, HCK, HCLS1, HDAC10, HGS, HLA-A, HLA-B, HLA-C, HLA-E, HSF1, ICAM3, IKBKG, IMPDH1, INO80E, INPPL1, ISY1-RAB43, KLF13, KLF16, LAPTM5, LGALS9, LIMD2, LMF2,
LRCH4, LRP10, LSP1, MAF1, MAN2B1, MAP3K11, MAP3K3, MAPKAPK2, MAPKAPK3, MARK2, MBOAT7, MED15, MED16, MED25, MEF2D, MGAT1, MKNK2, MLLT6, MOB3A, MSN, MVP, MYD88, MYO1F, MYO1G, MYO9B,
NADK, NAPA, NBEAL2, NCF1C, NCF4, NDOR1, NELFB, NFKB2, NOP53, NR1H2, NUCB1, OAZ1, OGDH, OGFR, PACS1, PARP10, PARVG, PBXIP1, PCNX3, PFKL, PFN1, PIK3CD, PIM3, PKN1, PLCB2,
PLP2, PNPLA6, POLD4, PPM1M, PPP1CA, PPP1R12C, PPP1R18, PPP4C, PPP6R1, PRKCD, PRMT2IP, PRR14, PSTPIP1, PTPN6, PXN, R3HDM4, RAB1B, RAB35, RAB43, RAB5C, RAC2, RAD23A, RALY, RAPGEF1, RARA,
RASAL3, RASGRP2, RASSF5, RAVER1, RBM42, RELA, REXO1, RGS19, RHOG, RHOT2, RILP, RIN3, RNF166, RNF167, RNH1, RNPEPL1, RPL28, RPS6KA1, RPS6KA4, RXRA, SAP25, SART1, SBNO2, SCAMP2, SCYL1,
SDF4, SECTM1, SEPTIN9, SF1, SH3BP1, SH3BP5L, SHKBP1, SIPA1, SLC10A3, SLC2A4RG, SNAI3, SPI1, STAT5A, STAT6, STIM1, STK11, STK40, STXBP2, SUN2, SYNGR2, SZRD1, TAGLN2, TAP1, TAP2, TBC1D10C,
TCIRG1, TEPSIN, TFE3, TFEB, TGFB1, THEMIS2, TICAM1, TLE5, TLN1, TMC6, TMC8, TMED9, TMEM109, TMEM250, TMEM259, TNFRSF14, TNFRSF1A, TNFRSF1B, TNFSF12, TNIP1, TOM1, TP53I13, TPCN1, TRABD, TRADD,
TRAPPC1, TRAPPC14, TSC22D4, TWF2, TYK2, UBALD2, UCP2, UNC13D, UNC93B1, UPF1, USF2, USP19, USP20, VASP, VSIR, WAS, WDR1, WDR81, WDTC1, WIPF1, XAB2, ZBTB7B, ZNF865, ZYX
